Luminal cell, Prostate, Prostate cancer
Homo sapiens, CellMarker 2.0

Cell Ontology: CL:0002235
Papers: Loss of CHD1 Promotes Heterogeneous Mechanisms of Resistance to AR-Targeted Therapy via Chromatin Dysregulation. Cancer cell 2020 (PMID 32220301)
Tissue: Prostate
Condition: Prostate cancer

Marker genes (3):
- AR (androgen receptor): experiment (PMID 32220301)
- KRT18 (keratin 18): experiment (PMID 32220301)
- KRT8 (keratin 8): experiment (PMID 32220301)
